autosomal recessive spinocerebellar ataxia 14
Xenopus tropicalis, Alliance of Genome Resources disease annotations

An autosomal recessive cerebellar ataxia that is characterized by delayed psychomotor development, severe early-onset gait ataxia, eye movement abnormalities, cerebellar atrophy on brain imaging, and intellectual disability and that has material basis in homozygous mutation in the SPTBN2 gene on chromosome 11q13.

Identifier: DOID:0080058
Synonyms: autosomal recessive cerebellar ataxia, spectrin-associated, 1; SCAR14; SPARCA1; spinocerebellar ataxia, SPTBN2-related
Parent terms: is a autosomal recessive cerebellar ataxia
Evidence codes: IEA electronic annotation

Associated genes (1):
- sptbn2 (spectrin, beta, non-erythrocytic 2): implicated via orthology, IEA based on SPTBN2 (Hsa)
